Organism: Caenorhabditis elegans
Source: Gene Ontology annotations
Aspect: cellular component
Evidence codes: IDA direct assay

Genes annotated directly (2):
- cpl-1 (Cathepsin L-like): located in, IDA PMID:15456850
- vit-2 (Vitellogenin-2): located in, IDA PMID:15456850

Further genes annotated to more specific terms (1):
lys-1

GO term: vesicle lumen
The volume enclosed by the membrane or protein that forms a vesicle.
Identifier: GO:0031983
Parent terms: is a organelle lumen; part of vesicle
Child terms with annotated genes: cytoplasmic vesicle lumen (1)
